# non-syndromic X-linked intellectual disability 104

Organism: Homo sapiens
Source: Rat Genome Database disease ontology annotations
Evidence codes: IAGP association of genotype and phenotype

A non-syndromic X-linked intellectual disability characterized by global developmental delay, mild to severe intellectual disability with variable seizures, poor or absent speech, and behavioral problems in males that has material basis in hemizygous mutation in the FRMPD4 gene on chromosome Xp22.2.

Genes annotated directly (1):
- FRMPD4 (FERM and PDZ domain containing 4): IAGP from ClinVar; IAGP from OMIM; IAGP from ClinVar PMID:25741868; 2 more

Identifier: DOID:0112018
Synonyms: INTELLECTUAL DISABILITY, X-LINKED 104; MRX104; XLID104; X-linked intellectual developmental disorder 104; X-linked mental retardation 104
Parent terms: is a non-syndromic X-linked intellectual disability; is a X-linked recessive disease
